growth hormone secreting pituitary adenoma 2
Homo sapiens, Alliance of Genome Resources disease annotations

A growth hormone secreting pituitary adenoma characterized by adult-onset sporadic acromegaly and somatic somatotropinoma that has material basis in mutation in the GPR101 gene on chromosome Xq26.3.

Identifier: DOID:0112007
Synonyms: ACROMEGALY DUE TO PITUITARY ADENOMA 2; GH-secreting pituitary adenoma 2; GPR101-RELATED CONDITION; PAGH2; PITA2; X-linked acromegaly
Parent terms: is a growth hormone secreting pituitary adenoma
Evidence codes: IAGP association of genotype and phenotype

Associated genes (1):
- GPR101 (G protein-coupled receptor 101): implicated, IAGP
